mitochondrial DNA depletion syndrome 9
Caenorhabditis elegans, Alliance of Genome Resources disease annotations

A mitochondrial DNA depletion syndrome that is characterized by infantile onset of hypotonia, lactic acidosis, severe psychomotor retardation, progressive neurologic deterioration, and excretion of methylmalonic acid, and has material basis in autosomal recessive inheritance of homozygous or compound heterozygous mutation in the alpha subunit of the succinate-CoA ligase gene on chromosome 2p11.

Identifier: DOID:0080128
Synonyms: fatal infantile lactic acidosis; Mitochondrial DNA Depletion Syndrome 9 (Encephalomyopathic Type with Methylmalonic Aciduria); mitochondrial DNA depletion syndrome 9 (encephalomyopathic with methylmalonic aciduria); MTDPS9; SUCLG1-RELATED CONDITION
Parent terms: is a autosomal recessive disease; is a mitochondrial DNA depletion syndrome; is a lactic acidosis; is a Succinate-Coa Ligase Deficiency
Evidence codes: IEA electronic annotation

Associated genes (2):
- sucl-1 (Succinate--CoA ligase): implicated via orthology, IEA based on SUCLG1 (Hsa)
- sucl-2 (Succinate--CoA ligase): implicated via orthology, IEA based on SUCLG1 (Hsa)
